Gene set: Norovirus Hu/GII.3/HK71/1978/CHN protein p48 (gene: POL)
Species: Homo sapiens
Database: Enrichr library Virus-Host PPI P-HIPSTer 2020
Set type: human proteins that interact, or are predicted to interact, with a virus or viral protein
Resource: http://phipster.org/

Genes (31):
ARHGEF4, ATM, ELAVL1, SNRPE, GRB2, FN1, APP, VCP, EGFR, LILRB1, BRCA1, STAT3, SUMO2, VCAM1, BAG3, CTNNB1, EZR, SQSTM1, NPM1, ARRB2, TARS1, SRC, EP300, TRIM28, CD8A,
STAT1, SIRT1, SUMO1, PFAS, MSN, TP53
